# Fesoterodine fumarate

Organism: Homo sapiens
Source: DSigDB
Evidence: approved drug, PubChem bioassay activity

Targets (2):
- CHRM2 (cholinergic receptor muscarinic 2)
- CHRM3 (cholinergic receptor muscarinic 3)
